Ferroptosis drivers, FerrDb: gene and evidence
Organism: Homo sapiens

YY1: YY1 promoted LPS-induced ferroptosis of synoviocytes through transcriptional inhibition of SIRT1 [YY1 inhibits SIRT1, SIRT1 inhibits Ferroptosis; validated; PMID 36882816]
MIR429: We validated that miR-429 induced and BGN-repressed ferroptosis in cancer cells [MIR429 inhibits BGN, BGN inhibits Ferroptosis; validated; PMID 37128782]
circSAV1: Here we demonstrate, by use of an experimental COPD model induced by cigarette smoke (CS), that silencing of circSAV1 and the treatment with deferoxamine (DFO) blocked CS-induced ferroptosis of lung epithelial cells, which attenuated COPD progression in mice [circSAV1 promotes YTHDF1, YTHDF1 promotes IREB2, IREB2 promotes Ferroptosis; validated; PMID 36828914]
LACTB: LACTB upregulation promoted erastin-induced ferroptosis and mitochondrial dysfunction [LACTB inhibits PISD, PISD inhibits Ferroptosis; validated; PMID 37157950]
GFPT1: Taken together, these findings provide compelling evidence that GFPT1 overexpression-induced HBP metabolic acceleration suppresses SLC7A11 and GPX4 expression, thus facilitating ferroptosis [GFPT1 inhibits SLC7A11, SLC7A11 inhibits Ferroptosis, GFPT1 inhibits GPX4, GPX4 inhibits Ferroptosis; validated; PMID 37532764]
BACH2: BACH2 O-GlcNAcylation facilitates ferroptosis by potentiating BACH2-mediated transcriptional suppression of SLC7A11 and GPX4 [BACH2 inhibits SLC7A11, SLC7A11 inhibits Ferroptosis, BACH2 inhibits GPX4, GPX4 inhibits Ferroptosis; validated; PMID 37532764]
AMER1: AMER1 deficiency promotes the distant metastasis of colorectal cancer by inhibiting SLC7A11- and FTL-mediated ferroptosis [AMER1 inhibits SLC7A11, SLC7A11 inhibits Ferroptosis, AMER1 inhibits FTL, FTL inhibits Ferroptosis; validated; PMID 37682704]
AMFR: Mechanistically, gp78 overexpression disturbed lipid homeostasis, remodeling polyunsaturated fatty acid (PUFA) metabolism, causing oxidized lipids accumulation and ferroptosis, partly by promoting ACSL4 expression [AMFR promotes ACSL4, ACSL4 promotes Ferroptosis; validated; PMID 38065978]
CircHIPK3: CircHIPK3 facilitated ferroptosis via miR-1278/DNMT1 to regulate GPX4 DNA methylation [CircHIPK3 inhibits miR-1278, miR-1278 inhibits DNMT1, DNMT1 inhibits GPX4, GPX4 inhibits Ferroptosis; validated; PMID 37253602]
STEAP1: Inhibition of STEAP1 inhibited ferroptosis of LPS-induced HPMECs [STEAP1 inhibits Nrf2, Nrf2 inhibits Ferroptosis; validated; PMID 37209327]
PTPN11: Knockdown of SHP2 attenuated LPS-induced ferroptosis via downregulating ACSL4 expression in acute lung injury [PTPN11 promotes ACSL4, ACSL4 promotes Ferroptosis; validated; PMID 37169572]
AMBRA1: Knockdown Ambra1 attenuated the effect of EXO-Ox on oxidative stress damage and ferroptosis in HK-2 cells [AMBRA1 promotes BECN1, BECN1 promotes Ferroptosis; validated; PMID 37806389]
SNHG7: Inhibition of lncRNA Snhg7 could block the expressions of Tbx5, GLS2 and levels of ferroptosis in cardiomyocytes [SNHG7 promotes Tbx5, Tbx5 promotes GLS2, GLS2 promotes Ferroptosis; validated; PMID 37277029]
SOD1: Ferroptosis induced by the hSOD1G93A mutation was observed in NSC-34 cell and mouse models [SOD1 inhibits (NRF2/GPX4), (NRF2/GPX4) inhibits Ferroptosis; validated; PMID 37352984]
HBP1: The transcription factor HBP1 promotes ferroptosis in tumor cells by regulating the UHRF1-CDO1 axis [HBP1 inhibits UHRF1, UHRF1 inhibits CDO1, CDO1 promotes Ferroptosis; validated; PMID 37406020]
HSDL2: HSDL2 knockdown promotes the progression of cholangiocarcinoma by inhibiting ferroptosis through the P53/SLC7A11 axis [HSDL2 promotes p53, p53 inhibits SLC7A11, SLC7A11 inhibits Ferroptosis; validated; PMID 37718459]
ATP2B3: ATP2B3 Inhibition Alleviates Erastin-Induced Ferroptosis in HT-22 Cells through the P62-KEAP1-NRF2-HO-1 Pathway [ATP2B3 inhibits P62, P62 inhibits KEAP1, KEAP1 inhibits NRF2, NRF2 promotes HO-1, HO-1 inhibits Ferroptosis; validated; PMID 37298147]
BRCA1: BRCA1 haploinsufficiency induces ferroptosis resistance after asbestos exposure [BRCA1 promotes Ferroptosis; validated; PMID 36541514]
PRKD1: PKD knockdown mitigates Ang II-induced cardiac hypertrophy and ferroptosis via the JNK/P53 signaling pathway [PRKD1 promotes (JNK/P53), (JNK/P53) promotes Ferroptosis; validated; PMID 37972803]
MIR26A1: miR-26a-5p promotes ferroptosis in OSCC cells by inhibiting SLC7A11 [MIR26A1 inhibits SLC7A11, SLC7A11 inhibits Ferroptosis; validated; PMID 37776596]
MIR26A2: miR-26a-5p promotes ferroptosis in OSCC cells by inhibiting SLC7A11 [MIR26A2 inhibits SLC7A11, SLC7A11 inhibits Ferroptosis; validated; PMID 37776596]
IRF9: IRF9 Knockdown Leads to Suppressed Ferroptosis in Osteoclast-lineage Cells [IRF9 inhibits STAT3, STAT3 inhibits Ferroptosis; validated; PMID 37804406]
G3BP1: Although sodium arsenite exposure still led to cell rounding in KO cells, PI staining followed by fluorescence microscopy imaging and quantitative analysis indeed indicated that G3BP1 ablation largely mitigated ferroptosis [G3BP1 inhibits FBXL5, FBXL5 inhibits IRP2, IRP2 promotes Ferroptosis; validated; PMID 38118197]
TBX2: In summary, Tbx2 may contribute to neuronal damages via enhancing the oxidative stress and ferroptosis caused by sevoflurane [TBX2 inhibits BDNF, BDNF promotes (Nrf2/HO-1), (Nrf2/HO-1) inhibits Ferroptosis; validated; PMID 37494465]
SMARCB1: These data suggested that SMARCB1 re-expression induced an acute increase in iron uptake followed by increased lipid peroxidation and ferroptosis [SMARCB1 promotes TFCP2L1, TFCP2L1 inhibits MYC, MYC inhibits Ferroptosis; validated; PMID 37236926]
